DASH complex
Schizosaccharomyces pombe, Gene Ontology annotations

A large protein complex, containing around 8-10 subunits in yeast, including Duo1p, Dam1p, Dad1p and Ask1p. The complex forms part of the outer kinetochore, associates with microtubules when the kinetochore attaches to the spindle, and plays a role in spindle attachment, chromosome segregation and spindle stability.

Identifier: GO:0042729
Synonyms: condensed nuclear chromosome kinetochore-associated DASH complex; Dam1 complex; DDD complex; Duo1p-Dam1p-Dad1p complex
Parent terms: is a nuclear protein-containing complex; part of outer kinetochore
Aspect: cellular component
Evidence codes: EXP inferred from experiment; IBA biological aspect of ancestor; IDA direct assay; IEA electronic annotation; IPI physical interaction; ISS sequence or structural similarity

Genes annotated directly (10):
- ask1 (DASH complex subunit Ask1): part of, IDA (existence overlaps mitotic M phase) PMID:16079914; IPI PMID:16079914; EXP (existence overlaps mitotic M phase) PMID:17035632; IEA; 2 more
- dad1 (DASH complex subunit Dad1): part of, IDA (existence overlaps mitotic M phase) PMID:16079914; IPI PMID:16079914; IEA; ISS; 1 more
- dad2 (DASH complex subunit Dad2): part of, IDA (existence overlaps mitotic M phase) PMID:16079914; IPI PMID:16079914; EXP (existence overlaps mitotic M phase) PMID:17035632; IEA; 2 more
- dad3 (DASH complex subunit Dad3): part of, IDA (existence overlaps mitotic M phase) PMID:16079914; IPI PMID:16079914; IEA; ISS; 1 more
- dad4 (DASH complex subunit Dad4): part of, IDA PMID:16079914; IPI PMID:16079914; IEA; IBA
- dad5 (DASH complex subunit Dad5): part of, IDA PMID:16079914; IPI PMID:16079914; IBA
- dam1 (DASH complex subunit Dam1): part of, IDA (existence overlaps mitotic M phase) PMID:16079914; IPI PMID:16079914; EXP (existence overlaps mitotic M phase) PMID:17035632; IEA; 2 more
- duo1 (DASH complex subunit Duo1): part of, IDA PMID:16079914; IPI PMID:16079914; IEA; IBA
- spc19 (DASH complex subunit Spc19): part of, IDA PMID:16079914; IPI PMID:16079914; IEA; IBA
- spc34 (DASH complex subunit Spc34): part of, IDA (existence overlaps mitotic M phase) PMID:16079914; IPI PMID:16079914; EXP (existence overlaps mitotic M phase) PMID:17035632; IEA; 1 more
